Organism: Homo sapiens
Source: TransmiR v3, ChIP-seq

Level 1: binding at a predicted promoter (317):
hsa-let-7a-2 hsa-mir-100 hsa-mir-10396a hsa-mir-10397 hsa-mir-10398 hsa-mir-10401 hsa-mir-10522 hsa-mir-10526 hsa-mir-106b hsa-mir-107 hsa-mir-11400 hsa-mir-11401 hsa-mir-12118 hsa-mir-12125 hsa-mir-12127 hsa-mir-12136 hsa-mir-1228 hsa-mir-1231 hsa-mir-1245a hsa-mir-1249 hsa-mir-1258 hsa-mir-125b-1 hsa-mir-1272 hsa-mir-128-1 hsa-mir-128-2
hsa-mir-1284 hsa-mir-1290 hsa-mir-1301 hsa-mir-1302-10 hsa-mir-1302-3 hsa-mir-1302-5 hsa-mir-1303 hsa-mir-1305 hsa-mir-130a hsa-mir-135b hsa-mir-146a hsa-mir-151a hsa-mir-151b hsa-mir-1587 hsa-mir-181a-2 hsa-mir-181b-2 hsa-mir-184 hsa-mir-185 hsa-mir-196a-1 hsa-mir-1972-1 hsa-mir-208a hsa-mir-208b hsa-mir-219b hsa-mir-224 hsa-mir-2276
hsa-mir-2278 hsa-mir-23a hsa-mir-23b hsa-mir-24-1 hsa-mir-24-2 hsa-mir-2467 hsa-mir-25 hsa-mir-2681 hsa-mir-27a hsa-mir-27b hsa-mir-28 hsa-mir-2861 hsa-mir-29b-2 hsa-mir-29c hsa-mir-3059 hsa-mir-3122 hsa-mir-3128 hsa-mir-3129 hsa-mir-3132 hsa-mir-3137 hsa-mir-3141 hsa-mir-3142 hsa-mir-3153 hsa-mir-3155a hsa-mir-3158-2
hsa-mir-3159 hsa-mir-3164 hsa-mir-3176 hsa-mir-3178 hsa-mir-3180-2 hsa-mir-3180-4 hsa-mir-3183 hsa-mir-3189 hsa-mir-3194 hsa-mir-3195 hsa-mir-3198-2 hsa-mir-3200 hsa-mir-33b hsa-mir-3606 hsa-mir-3648-1 hsa-mir-3648-2 hsa-mir-3650 hsa-mir-3657 hsa-mir-3658 hsa-mir-3660 hsa-mir-3668 hsa-mir-3680-1 hsa-mir-3680-2 hsa-mir-3686 hsa-mir-3688-1
hsa-mir-3688-2 hsa-mir-3689a hsa-mir-3689b hsa-mir-3689c hsa-mir-3689d-1 hsa-mir-3689d-2 hsa-mir-3689e hsa-mir-3689f hsa-mir-378f hsa-mir-3907 hsa-mir-3910-1 hsa-mir-3910-2 hsa-mir-3912 hsa-mir-3913-1 hsa-mir-3913-2 hsa-mir-3914-1 hsa-mir-3915 hsa-mir-3919 hsa-mir-3927 hsa-mir-3929 hsa-mir-3934 hsa-mir-3940 hsa-mir-3960 hsa-mir-4252 hsa-mir-4253
hsa-mir-4256 hsa-mir-4257 hsa-mir-4260 hsa-mir-4262 hsa-mir-4270 hsa-mir-4289 hsa-mir-4296 hsa-mir-4300 hsa-mir-4307 hsa-mir-4310 hsa-mir-4311 hsa-mir-4316 hsa-mir-4425 hsa-mir-4431 hsa-mir-4436b-1 hsa-mir-4437 hsa-mir-4440 hsa-mir-4441 hsa-mir-4455 hsa-mir-4463 hsa-mir-4465 hsa-mir-4472-2 hsa-mir-4479 hsa-mir-4486 hsa-mir-4487
hsa-mir-4488 hsa-mir-4490 hsa-mir-4492 hsa-mir-4519 hsa-mir-452 hsa-mir-4526 hsa-mir-4632 hsa-mir-4638 hsa-mir-4642 hsa-mir-4650-1 hsa-mir-466 hsa-mir-4667 hsa-mir-4681 hsa-mir-4688 hsa-mir-4693 hsa-mir-4695 hsa-mir-4696 hsa-mir-4701 hsa-mir-4703 hsa-mir-4705 hsa-mir-4716 hsa-mir-4731 hsa-mir-4733 hsa-mir-4740 hsa-mir-4741
hsa-mir-4748 hsa-mir-4761 hsa-mir-4764 hsa-mir-4767 hsa-mir-4768 hsa-mir-4772 hsa-mir-4776-2 hsa-mir-4778 hsa-mir-4782 hsa-mir-4793 hsa-mir-4796 hsa-mir-486-2 hsa-mir-491 hsa-mir-5004 hsa-mir-5087 hsa-mir-5093 hsa-mir-511 hsa-mir-5190 hsa-mir-5191 hsa-mir-5192 hsa-mir-5194 hsa-mir-5197 hsa-mir-548ag-2 hsa-mir-548aw hsa-mir-548f-1
hsa-mir-548f-5 hsa-mir-548s hsa-mir-548z hsa-mir-551a hsa-mir-551b hsa-mir-557 hsa-mir-5580 hsa-mir-5587 hsa-mir-564 hsa-mir-567 hsa-mir-568 hsa-mir-569 hsa-mir-5694 hsa-mir-5704 hsa-mir-573 hsa-mir-582 hsa-mir-586 hsa-mir-587 hsa-mir-599 hsa-mir-601 hsa-mir-603 hsa-mir-6071 hsa-mir-6073 hsa-mir-6074 hsa-mir-6076
hsa-mir-6077 hsa-mir-608 hsa-mir-6080 hsa-mir-6081 hsa-mir-6090 hsa-mir-612 hsa-mir-6124 hsa-mir-6132 hsa-mir-614 hsa-mir-616 hsa-mir-622 hsa-mir-634 hsa-mir-635 hsa-mir-638 hsa-mir-643 hsa-mir-648 hsa-mir-6504 hsa-mir-6508 hsa-mir-6510 hsa-mir-6511a-2 hsa-mir-6512 hsa-mir-6513 hsa-mir-6514 hsa-mir-661 hsa-mir-6716
hsa-mir-6724-1 hsa-mir-6724-3 hsa-mir-6729 hsa-mir-6730 hsa-mir-6736 hsa-mir-6740 hsa-mir-6742 hsa-mir-6745 hsa-mir-6751 hsa-mir-6755 hsa-mir-6757 hsa-mir-6758 hsa-mir-6763 hsa-mir-6765 hsa-mir-6769b hsa-mir-6770-2 hsa-mir-6771 hsa-mir-6772 hsa-mir-6773 hsa-mir-6774 hsa-mir-6775 hsa-mir-6777 hsa-mir-6780b hsa-mir-6785 hsa-mir-6787
hsa-mir-6793 hsa-mir-6806 hsa-mir-6813 hsa-mir-6824 hsa-mir-6826 hsa-mir-6827 hsa-mir-6829 hsa-mir-6831 hsa-mir-6841 hsa-mir-6842 hsa-mir-6850 hsa-mir-6856 hsa-mir-6862-2 hsa-mir-6863 hsa-mir-6880 hsa-mir-6886 hsa-mir-6889 hsa-mir-7-3 hsa-mir-711 hsa-mir-7150 hsa-mir-7158 hsa-mir-7702 hsa-mir-7844 hsa-mir-7846 hsa-mir-7854
hsa-mir-7855 hsa-mir-7973-1 hsa-mir-7973-2 hsa-mir-7978 hsa-mir-8065 hsa-mir-8068 hsa-mir-8075 hsa-mir-8081 hsa-mir-874 hsa-mir-875 hsa-mir-887 hsa-mir-9-1 hsa-mir-922 hsa-mir-93 hsa-mir-943 hsa-mir-9898 hsa-mir-9986

Level 2: binding at a promoter supported by high-throughput data (104):
- hsa-mir-642a
- hsa-mir-624
- hsa-mir-761
- hsa-mir-3163
- hsa-mir-1915
- hsa-mir-6840
- hsa-mir-3115
- hsa-mir-6844
- hsa-mir-454
- hsa-mir-6766
- hsa-mir-6803
- hsa-mir-604
- hsa-mir-628
- hsa-mir-591
- hsa-mir-4448
- hsa-mir-6750
- hsa-mir-1296
- hsa-mir-938
- hsa-mir-5682
- hsa-mir-4515
- hsa-mir-5009
- hsa-mir-4451
- hsa-mir-6809
- hsa-mir-580
- hsa-mir-571
- hsa-mir-499a
- hsa-mir-1307
- hsa-mir-3120
- hsa-mir-6768
- hsa-mir-632
- hsa-mir-6843
- hsa-mir-6511b-2
- hsa-mir-762
- hsa-mir-6749
- hsa-mir-6797
- hsa-mir-301a
- hsa-mir-133a-2
- hsa-mir-4677
- hsa-mir-30e
- hsa-mir-33a
- hsa-mir-6859-3
- hsa-mir-1255a
- hsa-mir-562
- hsa-mir-3146
- hsa-mir-6516
- hsa-mir-3651
- hsa-mir-4804
- hsa-mir-3119-2
- hsa-mir-4727
- hsa-mir-7151
- hsa-mir-3684
- hsa-mir-548o-2
- hsa-mir-4306
- hsa-mir-4512
- hsa-mir-30c-1
- hsa-mir-8066
- hsa-mir-4438
- hsa-mir-1287
- hsa-mir-5094
- hsa-mir-5584
- hsa-mir-6802
- hsa-mir-1285-1
- hsa-mir-5091
- hsa-mir-548d-1
- hsa-mir-1278
- hsa-mir-6877
- hsa-mir-4485
- hsa-mir-199a-2
- hsa-mir-4489
- hsa-mir-4781
- hsa-mir-8082
- hsa-mir-6854
- hsa-mir-3121
- hsa-mir-6816
- hsa-mir-5000
- hsa-mir-1243
- hsa-mir-5702
- hsa-mir-4461
- hsa-mir-6125
- hsa-mir-4506
- hsa-mir-6776
- hsa-mir-3150a
- hsa-mir-1-1
- hsa-mir-214
- hsa-mir-5001
- hsa-mir-6734
- hsa-mir-6505
- hsa-mir-5006
- hsa-mir-3152
- hsa-mir-1200
- hsa-mir-578
- hsa-mir-544b
- hsa-mir-6804
- hsa-mir-6878
- hsa-mir-3656
- hsa-mir-5697
- hsa-mir-4721
- hsa-mir-1236
- hsa-mir-6839
- hsa-mir-3145
- hsa-mir-625
- hsa-mir-584
- hsa-mir-6719
- hsa-mir-5193

Transcription factor: HAND1 (heart and neural crest derivatives expressed 1)
